Gene list: Optic atrophy 1
Species: Homo sapiens
Database: Enrichr library Rare Diseases AutoRIF Gene Lists
Set type: genes associated with a disease
Resource: https://amp.pharm.mssm.edu/geneshot/

Genes (338):
ACSL1, ACTB, ADAM10, ADO, AFG3L2, AFM, AIF1, AKT1, AMBRA1, APOE, APP, AQP2, AQP7, ASL, ATG7, ATL1, ATM, ATP13A2, ATP13A4, ATP1A1, ATP1A3, ATP5F1A, ATP5F1B, AVP, AVPR2,
BACE1, BAD, BAX, BCL10, BCL2, BCL2L1, BDNF, BECN1, BID, BNIP3, BNIP3L, BSCL2, C19orf12, C3, C9orf72, CA1, CA2, CACNA1A, CALB2, CAPS, CAPS2, CARD9, CASP1, CASP3, CASP8,
CAST, CAV1, CCDC50, CCNB1, CD36, CD46, CDC25C, CDH1, CDK1, CDK5, CDKN1A, CGN, CHM, CIC, CIDEA, CISD2, CLC, CLCN7, CLU, COASY, COIL, COL11A1, COL2A1, COX4I1, CPS1,
CRX, CSF1R, CTNS, CYB5B, CYP1B1, CYP4V2, CYP7B1, DAP3, DAPK2, DCAF17, DCD, DCTN1, DFFA, DHODH, DIO2, DLG4, DMPK, DNAJA3, DNAJB2, DNM1, DNM1L, DNMT1, DPT, DYNC1H1, ECD,
EGF, EIF4EBP1, ELAVL1, ELP1, EMB, EPAS1, ERG, ERLIN2, F2, F3, FA2H, FAU, FGF21, FIS1, FMR1, FTL, GABARAP, GABARAPL1, GABARAPL2, GAN, GAPDH, GATA4, GDAP1, GFAP, GJA1,
GJB2, GJB6, GJC2, GLS, GLUD1, GLUL, GOPC, GPX1, GSTM1, GSTT1, HES1, HIF1A, HMBS, HMGB1, HMOX1, HP, HSPA9, HSPB1, HSPB3, HSPB8, HTRA2, IKBKB, IMMT, ITM2B, KCNJ13,
KIF11, KIF1A, KIF1B, KIF21A, KIF5A, KIZ, KLF4, KY, L1CAM, LBP, LEP, LRRK2, LTBP2, MALT1, MAP1LC3B, MAPK13, MARCO, MCL1, MED12, MFF, MFN1, MFN2, MGA, MIEF1, MIEF2,
MME, MOS, MPG, MSN, MTHFR, MTM1, MTOR, MTR, MTRFR, MUL1, MYC, MYD88, MYOC, NDUFB8, NDUFS4, NEFL, NEUROD6, NGF, NIPA1, NKX6-2, NLRP3, NOS3, NOTCH1, NOTCH3, NQO1,
NR2E3, NR2F1, NRF1, NRL, NSF, NUCLEOLIN, OMA1, OPA1, OPA3, OPTN, PAH, PANK2, PARL, PAX2, PAX6, PCNA, PDF, PDGFB, PDK4, PDP2, PGAM5, PGC, PHB2, PIK3C3, PIKFYVE,
PINK1, PKD2, PLA2G6, PLEKHG4, PLIN1, PLP1, PMP22, POLE, POLG, POLG2, PPARGC1A, PPM1D, PRDX5, PRELID1, PRKN, PRPS1, PTEN, PTGS1, PVR, RAN, RDH12, RDX, REEP1, RELA, REN,
RHO, ROMO1, RPE, RPE65, RS1, RTN3, RTN4IP1, S100B, SALL1, SALL4, SDHA, SDHAF1, SDHAF2, SDHB, SDHC, SDHD, SEPTIN7, SIRT1, SIRT3, SIRT5, SLAMF1, SLC16A2, SLC25A4, SLC25A46, SLC33A1,
SNX16, SOD1, SOD2, SOX2, SPART, SPAST, SPG11, SPG21, SPG7, SPINK1, SQSTM1, SREBF1, SRI, SRL, STAR, STARD7, STAT3, STMN1, STS, SYTL2, TAT, TCIRG1, TEAD1, TEK, TERT,
TFAM, TFG, TG, THY1, TIA1, TIMM23, TIMM8A, TK2, TMEM126A, TNF, TOMM40, TP53, TPM3, TRADD, TRAF6, TRIO, TRPM2, TRPV1, TSPO, TUBA1A, TUBB3, TWNK, ULK1, UQCRC2, USH2A,
UVRAG, VCAN, VDAC1, VDR, VIP, WASHC5, WDR45, WFS1, XBP1, YAP1, YME1L1, ZFYVE26, ZFYVE27
